Organism: Homo sapiens
Source: Probes & Drugs

Targets (5):
- CDC7 (cell division cycle 7): biochemical pActivity 8.66
- CCNE1 (cyclin E1): biochemical pActivity 5.17
- DBF4 (DBF4-CDC7 kinase regulatory subunit): biochemical pActivity 8.66
- CDK2 (cyclin dependent kinase 2): biochemical pActivity 5.17
- ROCK1 (Rho associated coiled-coil containing protein kinase 1): biochemical pActivity 6.58

Compound: PD134135
